Gene list: PMC7136968-EMMM-12-e11466-s004.xlsx-GeneSets-Tumor Up - Prostate Cancer Stroma - GSE26910
Species: Homo sapiens
Database: Enrichr library Rummagene signatures
Study: PMC7136968, GSE26910
Set type: gene sets mined from supplementary tables of open-access papers
Resource: https://rummagene.com/

Labelled up (182):
CNTNAP2, LPL, STYK1, HOMER2, PODXL, SPDEF, EGLN3, ESRP2, TMEM178A, ST14, GCNT1, IER5L, ANKRD28, DUSP6, SPON2, SLITRK5, LRATD1, MFAP5, NKX3-1, THBS4, SATB1, MCF2L, TPD52, PLA1A, ACP3,
TMEM255A, TTC39A, ZC3H7B, HAUS2, IQGAP2, PLPP2, PROSER2, SLC22A3, EHF, PDLIM5, ARHGAP18, DOCK4, SMIM31, PKP2, MYBPC1, CLDN23, COL3A1, SFRP1, CLIC5, FZD8, RFPL4AL1, RFPL3, LEF1, LEPR, MYO5B,
ZNF217, NTM, GDNF, SORD, PDE1A, FOLH1B, POSTN, ABCC4, CYP1B1, APBB2, RERG, KLK1, TRPM8, UACA, PLEKHA7, ANXA3, MYO5C, GUCY1A2, TMC5, DLGAP4, ZG16B, MCOLN3, SH3BP5, PROS1, KRT18,
MEIOC, RSPO3, LRRC32, GREM1, H2AC4, ASPN, EPCAM, FPR3, SLC35E1, FMO1, ORAI2, CUX2, RUNX1, RFPL4A, HPN, RASEF, CDH11, HOXB3, DSP, CLDN1, DIO2, TM4SF1, TBC1D4, FXYD3, MLPH,
ERG, ATP8B1, CTHRC1, CDH1, HEYL, TMSB15A, BEND4, CYTH3, AJAP1, PLXDC1, GPR160, DEPTOR, ESRP1, NNMT, SPATS2L, FJX1, ABCG1, TACSTD2, SMCO4, OR51E1, ESR1, CDK13, TWIST1, NUAK1, H1-2,
LRATD2, GPNMB, HHIP, ELAPOR1, FOLH1, MB, JAM2, H2AC8, RHPN2P1, FIGN, SIX1, HOXC6, SFRP4, TSTD1, PCDH17, SVEP1, AQP3, ANAPC16, FPR2, FRAS1, BMPR1B, GRAMD2B, PCDH7, NPY, DDAH1,
AGR2, CXADR, RAB3B, TMEM204, TSPAN1, GOLM1, RHPN2, FGF1, RIMS2, DUSP4, DKK2, SNCAIP, MDFIC, AMACR, FIBIN, RFPL2, RAB25, GALNT3, HOXB13, RFPL1, TPBG, FOXA1, OR51E2, LRRTM2, KCNE4,
ZNF521, MAL2, SASH1, CSGALNACT1, GREB1, RBM47, ARFGEF3
